Orbital area, medial part, layer 5
Mus musculus, Enrichr library Allen Brain Atlas

Set type: genes expressed above or below the brain average in a brain structure
Resource: http://www.brain-map.org/

Up-regulated or higher (301):
Abca13, Abhd14a, Aco1, Actr8, Adnp, Afg2a, Agbl3, Agr2, Aip, Aipl1, Ankrd17, Apoa5, Arid3b, Arvcf, Asb7, Atl1, Atp2b3, Atp9a, Atxn7l3b, Aurkc, Bltp3b, Bmal1, Bmp2, Bpi, Bpnt1,
C14ORF180, C14ORF80, C16ORF78, C17ORF75, C19ORF57, C1d, C1qc, C1qtnf6, C3ORF17, C9ORF41, Cacna1b, Capn5, Ccdc81, Ccl17, Cdh10, Cdk2, Cdkn1a, Cdyl2, Cep170, Cep68, Chd1l, Chic2, Clec1a, Clec4a2, Clec7a,
Cnrip1, Cntn3, Cog3, Copz1, Cotl1, Cpa4, Cpa6, Cpsf1, Crabp1, Cradd, Csn2, Cst6, Cxadr, Cyba, Dact2, Decr2, Dedd, Derl3, Dgcr8, Dicer1, Dmac2l, Dnajc13, Dntt, Doc2a, Dpp4,
Dpy19l1, Dpys, Dyrk1a, Eapp, Efcab6, Efna4, Ehmt1, Eif2b5, Elf1, Elp1, Entpd8, Epcam, Esco1, Evi5, Fam117b, Fat3, Fbxl2, Fer1l5, Fhod3, Figla, Foxj2, Frmpd4, Fubp3, Fxyd5, Fzd6,
Gadl1, Gatc, Gdf5, Gins1, Gli3, Gng4, Gnl1, Golga4, Golga7b, Gpbp1l1, Grm3, Gtf2h3, Hcfc2, Heg1, Herc4, Hip1r, Hivep1, Hrh1, Hspa13, Ifit1, Il11ra1, Il1rn, Imp4, Ipo5, Irf8,
Jpt1, Kbtbd12, Kcnb2, Kel, KIAA1244, Klhl10, Lama4, Lgals12, Lman1l, Lmln, LOC102288414, Lrrc19, Ltk, LTO1, Magohb, Man2b2, Map3k10, Mbd2, Mbd3l1, Mbip, Med11, Mkrn3, Mphosph10, Mpzl3, Mrm2,
Mtx2, Myl4, Naa25, Nacc1, Nedd9, Neil1, Nfatc2ip, Nlgn1, Nmb, Nol4, Nos3, Nt5dc1, Nudt16, Nudt18, Nudt4, Nup98, Obi1, Ogfod2, Opn1mw, Or10w1, Or2t6, Ormdl1, Ostm1, P3h2, Pacs1,
Pak1ip1, Palm3, Papss1, Pard6b, Pcdh10, Pcid2, Pkn1, Plekha3, Plekhm3, Plpp7, Pmepa1, Pnma5, Pnrc2, Pot1a, Ppara, Ppm1k, Prdm1, Prom2, Prpf18, Prss45, Psma1, Ptf1a, Pthlh, Ptpn1, Ptpn9,
Pum1, Pxmp4, Rack1, Raph1, Rbm45, Rer1, Rnf183, Sag, Rorc, Rpl7l1, Rtl6, S100a6, Sack1b, Scamp3, Scarf2, Scn10a, Sec61a2, Sec61b, Sel1l, Septin9, Serpina12, Setdb1, Sft2d1, Sh3bgrl3, Six5,
Slc13a2, Slc26a3, Slc30a10, Slc35f5, Slc37a1, Slc5a8, Smad9, Smg1, Smndc1, Smpd1, Smurf2, Snai3, Snapc1, Snx10, Spaca4, St6gal2, Stc1, Stk32b, Svop, Syf2, Syk, Tada3, Tarbp2, Tbc1d14, Tbx2,
Tcf3, Tcof1, Terb1, Tesk1, Tfpi2, Tgm6, Tjp1, Tm2d2, Tmem121, Tmem229a, Tmem240, Tmem40, Tmem54, Tmem63c, Tmem64, Tmem94, Tnfaip3, Tnnc1, Tpd52, Traf4, Trak2, Trim21, TTC30A, Tubgcp2, Tulp3,
Ube2e1, Ube2e3, Ube2o, Ugt2a1, Ulk3, Usp12, Usp37, Usp47, Vapa, Vmp1, Vps29, Vps4b, Wipi2, Wwc1, Wwox, Xpc, Xpnpep1, Yy1, Zfp513, Zfp524, Zfp786, Zfr, Zmym2, Zmynd15, ZNF839,
Zscan21

Down-regulated or lower (300):
Blmh, Ccdc78, Klk4, Fbxo5, UGT1A3, Nek1, Rhog, MGC50722, Plcd1, Cby3, Agmat, Rps24, Mtrr, Slc28a2, Cdh23, Arrdc1, Zcwpw2, Osbpl6, Cldn11, Dach2, Map3k6, Arl6ip5, Terf2ip, Rhod, Slco4a1,
Inpp4b, Sfxn4, Entpd6, Ets1, Fnta, Zfp521, Wnt1, Neu2, Clic6, Map2k6, Anln, Nts, Polr3e, Zg16, Ptch1, Rcan3, Reep3, Il6st, Banf2, Tc2n, Insrr, Arrdc3, Hcn2, KIAA0020, Csrp1,
Ermap, Gphn, C20ORF96, Pacs2, Kmt5c, Lias, Muc20, Tmem125, Hmx3, Il1r1, Arsk, Pakap, Hnf1b, C5ar1, Tnni1, Papln, Slc34a2, Frrs1, Tmprss4, Anxa9, Optn, Slc22a15, Stard10, Cep290, Mrps35,
Nfkbie, Phospho2, Fxyd1, Lrrc39, Raf1, Asgr1, Lamb2, Ttll3, Ublcp1, Tspan2, Pla2g7, Siah3, Gpr142, Padi6, Tspan9, Clec4n, Cat, Cpxm2, Cox16, Nup43, Fam199x, Glp1r, Id4, Mtmr10, Dlx5,
Ciao1, Nhs, Acyp2, Gosr1, Apeh, Hepacam, Faim, Msl1, Qdpr, Zdhhc20, Tmem41a, Snrnp25, Adipor2, Cyp26b1, Krt18, Igf2bp3, Med31, Isoc1, Pdilt, Ddx39b, Zic2, Cmtm7, Aga, Galnt6, Pappa2,
Reep4, Scx, Dennd1b, Endod1, Plekhb1, Gps2, Orc3, Gckr, Prr15, Btd, Rab30, Tbc1d2b, Rbm8a, Gnpnat1, Rbms3, Mc1r, Ptgir, Adgre5, KIAA2022, Pycr3, Dpf2, Timm8a1, Fgfr2, Sirt3, Cox6b2,
Gatm, Olig1, Calml4, Slc43a1, Wfdc9, Rtn2, A2m, Zfp423, P2rx5, S100a16, Ndrg1, Gpld1, Pde3a, Slc45a3, Pglyrp1, Stmn4, Adam11, Ssr3, Tbrg4, Nxph4, Or52j3, Osbpl1a, St8sia6, Slc38a1, Tacr3,
Carhsp1, Dhrs3, Washc4, Irf9, Cbr3, Rtp4, Fam111a, Pdcd2, Spats2, Marchf2, Lrsam1, Mex3a, Hmox2, Ecel1, Apobr, Prlr, Sparc, Nudt21, Gucy2f, Ephb4, Aldoc, Cox18, Vdr, Adi1, Trappc3,
Emcn, Fcgbp, Cox10, Gfi1b, Pou2af1, Pdk3, Glis3, Sigmar1, Hmg20b, Rgs3, Slc2a4, Bend6, Klhl8, Igsf10, Habp2, Duoxa1, Bcam, Tmem63a, Znhit6, Mrps12, Zfp346, Slc17a6, Cachd1, Pgm3, Ldlr,
Nuak2, Dcxr, Satl1, Exosc3, Rabl2, Eif4ebp2, Rassf4, Mkln1, Rec8, Cdkn2d, Ece2, Rnf128, Peg10, Slc4a2, Or52h1, Mog, Ccdc137, Galr1, Ppox, Ptprcap, Naaa, Idh2, Itgb4, Arhgef40, Nit2,
Slc6a9, Lgals8, Slc2a5, Yipf2, Rnf185, Nek11, Gfra1, Zng1, B3galt5, Ltbp3, Tmt1b, Ptafr, Ei24, Gjc3, Klhl1, Ampd2, Crot, Plekha8, Bmp15, Gltp, Mepe, Yipf6, Slc29a1, Aspa, Kif13b,
Ctps1, Zfp410, Dpysl4, Dtx3l, Slc22a5, Glo1, Kif5b, Pmp22, Ucma, Pomc, Vwf, Mag, Dnai7, Hgsnat, C2cd2, Hcrtr1, Tppp3, Atp13a4, Cd82, Ccdc127, Pnpla2, Adm, Ttyh2, Or51f2, Sned1
